Notocitellus annulatus: curated Gene Ontology annotations
Source: UniProt-GOA
Evidence codes: ISS sequence or structural similarity

mitochondrial inner membrane (cellular component, GO:0005743)
- MT-CYB (Cytochrome b): located in, ISS
